Organism: Homo sapiens
Source: Human Reference Atlas ASCT+B tables
Organ: main bronchus

Gene markers (1):
NRXN1

Cell type: non-myelinating Schwann cell, main bronchus
Located in: pulmonary nerve plexus
